Gene list: PMC8293522-12865 2021 Article 439.Nxml--Up-Regulated mRNA
Species: Homo sapiens
Database: Enrichr library Rummagene signatures
Study: PMC8293522
Set type: gene sets mined from supplementary tables of open-access papers
Resource: https://rummagene.com/

Labelled up (16):
CMPK2, SIGLECL1, U2AF1, PIM3, ZNF267, EPSTI1, PLSCR1, LAP3, PCNP, SIGLEC1, SPI1, SIGLEC24P, MPO, IFI44L, CD83, IFI44
